Organism: Homo sapiens
Source: Enrichr library Rare Diseases AutoRIF Gene Lists
Set type: genes associated with a disease
Resource: https://amp.pharm.mssm.edu/geneshot/

Genes (122):
MVK BTK SHARPIN NLRP3 CD163 IL23A IAPP MSC MTOR SCD SCN10A PTPN6 PTGS2 GAN KIN STAR PTCH1 CD4 MEFV CD28 IL17A C5AR2 POLL TNFRSF1A IL6
NLRC4 TET2 NOD2 CD83 EGFR XIAP C5AR1 SOX9 IL1R1 ACR ADA TLR4 C3 KCNK2 CA2 KCNK4 CXCL10 TRPV1 ABCC11 RIOX2 MYD88 CD14 TNN SOX10 ATG16L1
DEFA1 LARS1 FAS KIT CRP NEK7 AIM2 PARP1 NAV1 PLA2G4A TLE5 PSTPIP1 SPR IL1R2 CD46 DEFA3 IL1B PLCG2 HMGB1 PSMB8 TFAM TANK MARK2 MAPK8 DEFB4A
NLRP12 CARD8 IL36RN WNT1 IL17C TRAF6 S100A12 TRPA1 C5 IFIT1 GPI CAPS S100A7 CCR6 TNR TUFM KCNK10 CASR CXCR4 POP1 MFN1 CCL20 TNF CAPS2 TBK1
INA PYCARD KLRB1 HCAR2 TRPM8 NLRP1 IFIT3 CASP1 REN CREB1 UCP2 IL18 ITCH MCC SAG IL1RN CD34 MAVS FCGR3B BAD SIRT2 CARD14

Gene list: Cryopyrin-Associated Periodic syndromes (CAPS)
